# Brugada syndrome

Organism: Homo sapiens
Source: GenCC gene-disease validity submissions

Genes (20):
- ABCC9 (ATP binding cassette subfamily C member 9): limited (autosomal dominant, Genomics England PanelApp)
- ANK2 (ankyrin 2): limited (autosomal dominant, Genomics England PanelApp)
- CACNA1C (calcium voltage-gated channel subunit alpha1 C): supportive (autosomal dominant, Orphanet) PMID:20301690
- CACNA2D1 (calcium voltage-gated channel auxiliary subunit alpha2delta 1): limited (unknown, Genomics England PanelApp)
- CAV3 (caveolin 3): limited (autosomal dominant, Genomics England PanelApp)
- DEPDC5 (DEP domain containing 5, GATOR1 subcomplex subunit): limited (autosomal dominant, Ambry Genetics)
- DLG1 (discs large MAGUK scaffold protein 1): limited (unknown, Genomics England PanelApp)
- KCNE5 (potassium voltage-gated channel subfamily E regulatory subunit 5): limited (unknown, Genomics England PanelApp)
- KCNH2 (potassium voltage-gated channel subfamily H member 2): moderate (autosomal dominant, Genomics England PanelApp)
- KCNJ8 (potassium inwardly rectifying channel subfamily J member 8): limited (unknown, Genomics England PanelApp)
- PKP2 (plakophilin 2): limited (autosomal dominant, Genomics England PanelApp)
- RANGRF (RAN guanine nucleotide release factor): limited (autosomal dominant, Ambry Genetics); limited (unknown, Genomics England PanelApp)
- RRAD (RRAD, Ras related glycolysis inhibitor and calcium channel regulator): limited (autosomal dominant, Ambry Genetics)
- SCN10A (sodium voltage-gated channel alpha subunit 10): limited (unknown, Genomics England PanelApp)
- SCN2B (sodium voltage-gated channel beta subunit 2): limited (autosomal dominant, Genomics England PanelApp); supportive (autosomal dominant, Orphanet) PMID:23559163 PMID:30821013
- SCN5A (sodium voltage-gated channel alpha subunit 5): supportive (autosomal dominant, Orphanet) PMID:20301690
- SCNN1A (sodium channel epithelial 1 subunit alpha): supportive (autosomal dominant, Orphanet) PMID:30821013
- SEMA3A (semaphorin 3A): supportive (autosomal dominant, Orphanet) PMID:30821013
- SLMAP (sarcolemma associated protein): limited (unknown, Genomics England PanelApp); supportive (autosomal dominant, Orphanet) PMID:20301690 PMID:23064965
- TRPM4 (transient receptor potential cation channel subfamily M member 4): limited (autosomal dominant, Genomics England PanelApp)

Shown not to apply (22):
- GPD1L (glycerol-3-phosphate dehydrogenase 1 like): disputed evidence (autosomal dominant, G2P) PMID:29959160
- SCN3B (sodium voltage-gated channel beta subunit 3): refuted evidence (autosomal dominant, ClinGen) PMID:19351516 PMID:20042427; disputed evidence (autosomal dominant, G2P) PMID:29959160
- CACNB2 (calcium voltage-gated channel auxiliary subunit beta 2): disputed evidence (autosomal dominant, G2P) PMID:29959160
- SCN10A : disputed evidence (autosomal dominant, ClinGen) PMID:22723299 PMID:24998131; disputed evidence (autosomal dominant, G2P) PMID:29959160
- SCN2B : disputed evidence (autosomal dominant, G2P) PMID:29959160
- KCNJ8 : disputed evidence (autosomal dominant, ClinGen) PMID:9573340 PMID:19120683; disputed evidence (autosomal dominant, G2P) PMID:29959160
- RANGRF : refuted evidence (autosomal dominant, ClinGen) PMID:18184654 PMID:30282806; disputed evidence (autosomal dominant, G2P) PMID:29959160
- CACNA2D1 : disputed evidence (autosomal dominant, Ambry Genetics); disputed evidence (autosomal dominant, G2P) PMID:29959160
- ANK2 : disputed evidence (autosomal dominant, ClinGen) PMID:15579534 PMID:17242276; disputed evidence (autosomal dominant, G2P) PMID:29959160
- SLMAP : refuted evidence (autosomal dominant, ClinGen) PMID:23715323; disputed evidence (autosomal dominant, G2P) PMID:29959160
- ABCC9 : disputed evidence (autosomal dominant, ClinGen) PMID:8798681 PMID:17245405
- KCNE3 (potassium voltage-gated channel subfamily E regulatory subunit 3): disputed evidence (autosomal dominant, ClinGen) PMID:15698834 PMID:19122847; disputed evidence (autosomal dominant, G2P) PMID:29959160
- FGF12 (fibroblast growth factor 12): disputed evidence (autosomal dominant, ClinGen) PMID:12401812 PMID:23715323
- TMEM168 (transmembrane protein 168): disputed evidence (autosomal dominant, ClinGen) PMID:23715323
- PKP2 : disputed evidence (autosomal dominant, G2P) PMID:29959160
- SCN1B (sodium voltage-gated channel beta subunit 1): disputed evidence (autosomal dominant, G2P) PMID:29959160
- HCN4 (hyperpolarization activated cyclic nucleotide gated potassium channel 4): disputed evidence (autosomal dominant, G2P) PMID:29959160
- TRPM4 : refuted evidence (autosomal dominant, ClinGen) PMID:12015988 PMID:19726882; disputed evidence (autosomal dominant, G2P) PMID:29959160
- KCNE5 : disputed evidence (autosomal dominant, ClinGen) PMID:10493825 PMID:21493962; disputed evidence (x-linked, PanelApp Australia) PMID:16054468 PMID:18313602
- KCND3 (potassium voltage-gated channel subfamily D member 3): disputed evidence (autosomal dominant, G2P) PMID:29959160
- CACNA1C : disputed evidence (autosomal dominant, ClinGen) PMID:8392192 PMID:15454078; disputed evidence (autosomal dominant, G2P) PMID:29959160
- KCNH2 : disputed evidence (autosomal dominant, ClinGen) PMID:12612061 PMID:16043162; disputed evidence (autosomal dominant, G2P) PMID:29959160

Identifier: MONDO:0015263
